Metarhizium acridum CQMa 102: curated Gene Ontology annotations
Source: UniProt-GOA
Evidence codes: EXP inferred from experiment; IDA direct assay; IPI physical interaction; ISS sequence or structural similarity

calcium import into the mitochondrion (biological process, GO:0036444)
- Mcu (Calcium uniporter protein, mitochondrial): involved in, IDA PMID:29995856

protein homotetramerization (biological process, GO:0051289)
- Mcu: involved in, IDA PMID:29995856

cell septum (cellular component, GO:0030428)
- ChsV (Chitin synthase V): located in, ISS

cell surface (cellular component, GO:0009986)
- Mlac1 (Laccase 1): located in, ISS

cell tip (cellular component, GO:0051286)
- ChsV: located in, ISS

endoplasmic reticulum membrane (cellular component, GO:0005789)
- SEC11 (Signal peptidase complex catalytic subunit SEC11): located in, ISS

extracellular region (cellular component, GO:0005576)
- HYD3 (Class I hydrophobin 3): located in, EXP PMID:33022346

mitochondrial inner membrane (cellular component, GO:0005743)
- Mcu: is active in, IDA PMID:29995856

nucleus (cellular component, GO:0005634)
- PtaB (Transcriptional activator ptaB): located in, ISS

vacuolar membrane (cellular component, GO:0005774)
- MAC_05577 (Vacuolar membrane protease): located in, ISS

calcium channel activity (molecular function, GO:0005262)
- Mcu: enables, IDA PMID:29995856

identical protein binding (molecular function, GO:0042802)
- Mcu: enables, IPI with UniProtKB:E9DVV4 PMID:29995856

signal peptidase activity (molecular function, GO:0009003)
- SEC11: enables, ISS
